Set: bowed fibula
Species: Mus musculus (genes given as human orthologs)
Database: Harmonizome dataset MPO Gene-Phenotype Associations
Description: increased curvature of the lateral and smaller bone of the lower limb (Mammalian Phenotype Ontology, MP_0004372)
Link: http://www.informatics.jax.org/searches/Phat.cgi?id=MP:0004372
Set type: phenotype
Association: gene-phenotype associations from phenotyping studies of knockout mice
Measurement: association by various assays depending on phenotype

Genes (8):
IL6ST, FSTL1, ZBTB16, GLI3, PHOSPHO1, FGFR3, CCN2, SHH
